Single cell expression cluster 45: Colonocytes & Enterocytes - Gastrointestinal absorption & barrier
Homo sapiens, Human Protein Atlas

Genes (320):
ABHD17C, ACAA1, ACAA2, ACADS, ACADVL, ACHE, ACOT8, ACY1, ADAP1, ADAT3, ADTRP, AGPAT2, AKAP19, ALPG, AMACR, AMN, ANKRD40CL, ANKRD9, AOC1, AP1AR, APOBEC3B, APPL2, AQP12A, AQP12B, AQP8,
ARHGDIA, ARL14, ARRDC4, ATG4A, ATG4D, BAK1, BEST4, BICDL2, BLOC1S1, BMP3, BNIP5, BPNT1, BRMS1, BSG, BTNL3, BTNL8, C11orf86, C19orf33, C1orf115, C1orf210, C1QTNF12, C2CD2L, C8orf33, CA2, CA4,
CALML4, CAMK2N1, CAPN15, CAPN2, CASP7, CD9, CDH17, CDHR5, CEACAM1, CEACAM5, CEACAM6, CEACAM7, CEBPG, CFDP1, CGN, CHMP1A, CHMP2A, CHMP2B, CHMP5, CHP1, CIST1, CKB, CLCA4, CLCN2, CLDN3,
CLRN3, CMPK1, CMPK2, CNIH4, CORO1B, COXFA4L3, CPTP, CRB3, CTDSP2, DDAH2, DHRS9, DOK4, DOLPP1, DYRK2, EDF1, ENSG00000264668, ENSG00000267881, ENSG00000280571, ENSG00000285526, ENSG00000286015, ENTPD5, ENTPD8, EPB41L4B, EPCAM, EPS8L3,
ESPN, ETHE1, FABP1, FAM32A, FBLIM1, FDPS, FKBP1A, FMO5, FRMD1, FXYD3, FZD5, GBP3, GCNT3, GDPD2, GFER, GGT6, GIPC1, GMFB, GNA11, GNG12, GPA33, GPR35, GPT, GRAMD4, GUCA2A,
GUCA2B, GUCD1, HADHA, HDHD3, HECTD3, HEPH, HHLA2, HINFP, HMGCS1, HOXA13, HRCT1, HSD11B2, HSD17B2, HTATIP2, HUS1, IFI27, IFI35, IGSF9, IL10RB, IL32, IMPA1, INPP5J, IP6K2, ITM2C, ITPRID2,
JOSD2, JPT1, KIAA2013, KLF6, KRT19, KRT20, KRT8, KRTAP13-2, LAMA3, LAMTOR4, LBX2, LDHD, LDLR, LETM1, LGALS3, LRRC19, LSR, LTK, LYPD8, LYPLA2, MAP2K2, MAPK3, MARVELD3, MIEN1, MIER3,
MISP, MLX, MMP15, MOGAT3, MS4A12, MTMR11, MUC12, MUC13, MVP, MXI1, MYH14, MYL12B, MYO15B, MYO7B, MYORG, NAAA, NBPF1, NEDD4L, NHERF4, NICOL1, NLN, NPC1, NR1I2, NR2F6, NT5C,
NUDT18, NVL, OCEL1, OCIAD2, OTOP2, P2RX4, PANK3, PARM1, PCK1, PDCD6IP, PEX11A, PEX16, PGAP6, PGPEP1, PHGR1, PHYKPL, PIGZ, PKIB, PLA2G10, PLAAT2, PLAC8, PLCD1, PLEKHG6, PLEKHJ1, PLS1,
POLD4, PPP1CA, PPP1R14D, PRDX6, PRELID1, PRR15, PRR15L, PRRG2, PRSS36, PSME2, PTPRH, PTTG1IP, RAVER2, RBCK1, RETSAT, RHOC, RHOF, RPP25L, RPSA2, RSAD2, S100A6, SCAND1, SCNN1B, SDCBP2, SDHD,
SELENBP1, SEPHS2, SERINC2, SGK2, SIRT6, SIRT7, SLC17A4, SLC25A23, SLC25A5, SLC26A2, SLC26A3, SLC26A6, SLC30A10, SLC35G1, SLC51A, SLC51B, SLC67A1, SLC6A8, SMIM22, SMIM31, SMPD1, SMPDL3A, SPATS2L, SPR, SQOR,
SRI, STAP2, STBD1, SULT1A2, SULT1A4, TAX1BP3, TCF7L2, TCP11L1, TDP2, THOP1, TICAM1, TJP3, TMCO1, TMEM139, TMEM171, TMEM37, TMEM45B, TMEM54, TMEM82, TMIGD1, TMUB1, TP53I3, TPMT, TPRG1L, TPRN,
TRANK1, TRIM15, TRIM40, TRPM6, TSLIG3C, TSPAN1, TSPAN3, TSPAN8, TST, TSTD1, TUBAL3, UBB, UGT2B17, USH1C, VAMP8, VDAC2, ZBTB7B, ZFAND2B, ZNF575, ZZEF1
